Organism: Homo sapiens
Source: ChEA3 tissue library, adipose
Content: genes co-expressed with the factor in samples of this tissue

Co-expressed genes (300):
DDX17, YTHDC2, ZNF621, DPP8, NR2C2, FOXJ3, ZNF33A, ZBTB44, MYSM1, OGT, ZC3H11A, ANGEL2, MBTD1, PIKFYVE, SENP6, SP1, ZNF224, RBM26, KRIT1, ZMYM6, ZNF441, N4BP2L2, DENND11, TARBP1, ZNF24,
CCDC186, SCAF11, ATG14, ATG2B, NKTR, OGA, DMTF1, ZNF655, ZNF84, ZDHHC21, PKN2, PEX1, CEP120, BICRAL, CEP126, ITSN2, NSD3, FHIP2A, ARHGAP29, TEAD1, BTAF1, PNISR, CCNT2, SETD7, SENP7,
ZNF326, XRN1, CCDC39, HP1BP3, ZNF736, RP11-632K20.7, DGKE, MAP3K2, SYNJ1, RELCH, RNPC3, NAA16, SF3B1, ZNF75D, CEP57, ESYT2, KANSL1L, AKAP11, TACC1, GATAD1, ZNF514, DDR2, KLHL24, DICER1, TRMT10B,
THUMPD1, AGO4, SRSF11, ZDHHC17, MKLN1, EFCAB14, MFSD8, MARCHF6, SEPSECS, KLF3, TENT2, ZNF776, ZNF107, SMC5, DPY19L2P1, ALG10B, TASOR, LUC7L2, ZNF354C, BCLAF1, TSSK4, RP11-454L9.2, TNRC6A, SMAD4, RNF38,
CYP2R1, CARF, PRP4K, FYRD1, ZMAT1, MIS18BP1, NPHP3, CCDC191, PLEKHH2, PPP4R1L, PDCD6IP, BRWD3, USP13, CPSF6, STRN, EIF4EBP2, ITGA1, PCMTD1, ZNF841, LIFR, CCDC14, UFL1, ZNF160, NR2C1, EPB41L2,
ABCA5, TENM1, ARPP19, MON2, SERINC3, BNIP2, FPGT-TNNI3K, TRIM33, RCOR3, COL25A1, KDM7A, U2SURP, TTC3, SH3D19, SLK, ALPK1, RBBP6, FIGN, PJA2, AGTPBP1, ELK4, MASP2, CNTNAP3B, PIAS1, CTD-2245F17.3,
UACA, PROX2, PPM1A, ZNF292, CD2AP, CEP162, PRKAR1A, BRAF, PTPN11, CLASP2, SECISBP2, MAPK8, ATF2, REV1, PDE6C, KIDINS220, CILK1, PTGR3, SESTD1, ZNF507, CD46, ZFP14, DYNC1LI2, LRCH1, ARID4A,
RRN3P1, POLI, FOXN2, PAXBP1, TRMT13, MARF1, ATOSA, FBXO3, CREBRF, SMARCA2, WSB1, GIT2, RBL2, ARHGAP21, TTC14, PIK3C2A, SLC25A36, CYBRD1, CAST, CEP95, CEP44, ATE1, PELI2, SKAP2, SFPQ,
CXorf38, G2E3, CTNND1, PCMTD2, ABLIM1, DNAJB14, ARHGAP19, POLK, ZNF136, SGK3, FNBP4, RP11-488L18.4, KLHDC1, CASD1, KLHL3, FCHO2, RIMKLB, TMEM106B, OSTCP1, LIMA1, FBXO38, RBAK, KTN1, RASA2, PGGT1B,
INPP4A, ZNF662, SMAD5, AC013461.1, GPR155, DZIP3, TTC17, KDM3A, USPL1, HEATR5B, CCDC50, TCF4, APPBP2, KDM3B, XIAP, TGOLN2, ATF7IP, PRKAA1, SLC35A3, CTPS2, MSS51, SNRNP48, SLC25A40, GPRASP1, METTL14,
ZNF41, MYO6, YTHDC1, SREK1, TMED8, SAMD8, ZRANB2, GOLGA4, RMND5A, ZNF587, PPWD1, ZMYND11, RAB33B, MCC, TRIM44, MED13L, SPAG9, HCFC2, PCF11, KLF8, RP13-210D15.8, GABPA, SASH1, WDR19, TCERG1,
ADAT2, NR3C1, TANC1, ZNF449, COBLL1, ZBTB40, RAB3GAP2, XPO4, RALGAPB, ALG13, AHCTF1, PAK2, RAB30, RGL4, ZNF12, NAPEPLD, CALCOCO2, EEF2K, TIA1, ZNF704, DSC2, APPL1, TMEM168, RFC1, RB1CC1

Transcription factor: ZKSCAN8 (zinc finger with KRAB and SCAN domains 8)
